microRNA set: phosphatidylinositol-mediated signaling (GO:0048015)
Species: Rattus norvegicus
Database: miEAA, GO Annotations indirect mature

microRNAs (6):
rno-miR-1-3p, rno-miR-206-3p, rno-miR-290, rno-miR-320-3p, rno-miR-34a-3p, rno-miR-378a-3p
